GO term: tubular endosome
Species: Xenopus tropicalis
Database: Gene Ontology annotations
Description: A network of fine tubules in the vicinity of the Golgi complex and around the centriole.
Identifier: GO:0097422
Parent terms: is a cellular anatomical structure; part of endosome
Aspect: cellular component
Evidence codes: IBA biological aspect of ancestor

Genes annotated directly (1):
- ankrd27 (ankyrin repeat domain 27): is active in, IBA
